MP_ABNORMAL_COLLAGEN_LEVEL
Mus musculus, MSigDB 2026.2.Mm, Mammalian Phenotype Ontology

abnormal level of the main structural protein of the various connective tissues in animals

Exact source: MP:0020252

Members (15):
- Col4a1 (collagen, type IV, alpha 1)
- Prxl2a (peroxiredoxin like 2A)
- Bgn (biglycan)
- Hsd11b1 (hydroxysteroid 11-beta dehydrogenase 1)
- Tcf23 (transcription factor 23)
- Tnni2 (troponin I, skeletal, fast 2)
- Adamts17 (ADAM metallopeptidase with thrombospondin type 1 motif 17)
- Apmap (adipocyte plasma membrane associated protein)
- Col1a1 (collagen, type I, alpha 1)
- Sec23a (SEC23 homolog A, COPII coat complex component)
- Ddr2 (discoidin domain receptor family, member 2)
- BC004004 (cDNA sequence BC004004)
- Adamts7 (ADAM metallopeptidase with thrombospondin type 1 motif 7)
- Ppib (peptidylprolyl isomerase B)
- Pepd (peptidase D)
